# gastrin-induced gastric acid secretion

Organism: Mus musculus
Source: Gene Ontology annotations
Aspect: biological process
Evidence codes: IMP mutant phenotype

The regulated release of gastric acid induced by the interaction of gastrin with its receptor.

Genes annotated directly (2):
- Hrh2 (histamine receptor H2): acts upstream of or within, IMP PMID:10862789; IMP PMID:15476751
- Kcnq1 (potassium voltage-gated channel, subfamily Q, member 1): involved in, IMP PMID:17660684

Identifier: GO:0001698
Parent terms: is a gastric acid secretion
